Organism: Homo sapiens
Source: Probes & Drugs

Targets (8):
- ALDH1A1 (aldehyde dehydrogenase 1 family member A1): biochemical pActivity 4.72
- FBXO3 (F-box protein 3): biochemical pActivity 4.8
- RORC (RAR related orphan receptor C): biochemical pActivity 4.45
- LMNA (lamin A/C): biochemical pActivity 4.45
- FFP: biochemical pActivity 4.5
- HPGD (15-hydroxyprostaglandin dehydrogenase): biochemical pActivity 4.8
- HSD17B10 (hydroxysteroid 17-beta dehydrogenase 10): biochemical pActivity 5.1
- ALOX15 (arachidonate 15-lipoxygenase): biochemical pActivity 4.9

Compound: Thiophanate-Methyl
